# B.ppp

Organism: Caenorhabditis elegans
Source: Alliance of Genome Resources curated wild-type expression

post-embryonic cell of pedigree B.ppp

Genes expressed here (1):
- lin-29 (C2H2-type domain-containing protein;Zinc finger transcription factor lin-29): (Nematoda Life Stage, immunohistochemistry) PMID:9986728

Identifier: WBbt:0007076
Parent terms: is a post-embryonic cell
